Compound: PD134149
Species: Homo sapiens
Database: Probes & Drugs

Targets (7):
- HDAC2 (histone deacetylase 2): cellular pActivity 5.06
- HDAC6 (histone deacetylase 6): cellular pActivity 7.23
- HDAC8 (histone deacetylase 8): cellular pActivity 6.4
- HDAC3 (histone deacetylase 3): cellular pActivity 6.2
- NCOR2 (nuclear receptor corepressor 2): cellular pActivity 6.2
- HDAC1 (histone deacetylase 1): cellular pActivity 5.58
- HDAC10 (histone deacetylase 10): biochemical pActivity 8.3; cellular pActivity 8.35
